GO term: single-stranded 3'-5' DNA helicase activity
Species: Xenopus laevis
Database: Gene Ontology annotations
Description: Catalysis of the reaction: ATP + H2O = ADP + phosphate, in the presence of single-stranded DNA; drives the unwinding of the DNA helix in the direction 3' to 5'.
Identifier: GO:1990518
Parent terms: is a single-stranded DNA helicase activity; is a 3'-5' DNA helicase activity
Aspect: molecular function
Evidence codes: ISS sequence or structural similarity

Genes annotated directly (1):
- dhx9.L (DEAH-box helicase 9 L homeolog): enables, ISS
